Set: HOP-92
Species: Homo sapiens
Database: Harmonizome dataset COSMIC Cell Line Gene CNV Profiles
Description: Non-small cell lung adenocarcinoma cell line. (BRENDA Tissue and Enzyme Source Ontology, BTO_0004085)
Set type: cell line
Association: gene-cell line associations by copy number variation of gene across cell lines
Measurement: copy number variation by microarray

High copy number (14):
- VWC2 (von Willebrand factor C domain containing 2)
- FIGNL1 (fidgetin like 1)
- SPMIP7 (sperm microtubule inner protein 7)
- IKZF1 (IKAROS family zinc finger 1)
- ZPBP (zona pellucida binding protein)
- DDC (dopa decarboxylase)
- GRB10 (growth factor receptor bound protein 10)
- MIR548F3 (microRNA 548f-3)
- MIR548F4 (microRNA 548f-4)
- CNTNAP2 (contactin associated protein 2)
- MIR548AQ (microRNA 548aq)
- MIR548I4 (microRNA 548i-4)
- MIR548AR (microRNA 548ar)
- MIR1208 (microRNA 1208)

Low copy number (48):
FSHB OR2A4 ARL14EP SMLR1 AKAP7 ENPP1 TMEM244 ENPP3 CCN2 CTAGE9 ARG1 KCNA4 MED23 EPB41L2 SAMD3 TMEM200A L3MBTL3 ULK4P3 GOLGA8T ULK4P1 CHRFAM7A LINC02249 ERC1 TAS2R20 RCN1
IMMP1L DNAJC24 ELP4 DCDC1 PAX6 PAX6-AS1 WT1 ARHGAP18 MPPED2 WT1-AS SEC24B SEC24B-AS1 TAS2R30 TAS2R43 TAS2R19 TAS2R31 NRG1 POFUT3 TTI2 LAMA2 TAS2R46 WWOX FFAR3
